# GSK3B and BTRC:CUL1-mediated-degradation of NFE2L2

Organism: Rattus norvegicus
Source: Reactome, Enrichment Map gene sets
Note: members projected from human orthologs

Genes (42):
Psmd12, Psma2, Psmb1, Psmd2, Psma4, Rbx1, Psma6, Cul1, Psmd13, Psma5, Nfe2l2, Psma7, Ubbl1, Psmd6, Ubb, Psmc6, Psmb5, Psmd3, Gsk3b, Rps27a, Psmc4, Psmd8, Psmb6l1, Psmc5, Psmd7,
Psmb6, Psmb4, Psmd1, Psmc2, Psmd11, Ubc, Psmd14, Psmb7, Psma1, Psma3, Psmb2, Psmc1, Adrm1, Btrc, Psmc3, Psmb3, Skp1

Identifier: 10187129
